Multiple myeloma
Homo sapiens, Human Phenotype Ontology gene annotations

A malignant plasma cell tumor growing within soft tissue or within the skeleton.

Identifier: HP:0006775
Parent terms: is a Hematological neoplasm

Genes with this phenotype in their diseases (8):
- TET2 (tet methylcytosine dioxygenase 2): Systemic mastocytosis with associated hematologic neoplasm (ORPHA:98849, very rare)
- GBA1 (glucosylceramidase beta 1): Gaucher disease type I (OMIM:230800); Gaucher disease type 1 (ORPHA:77259, occasional)
- CCND1 (cyclin D1): multiple myeloma (OMIM:254500)
- SRSF2 (serine and arginine rich splicing factor 2): Systemic mastocytosis with associated hematologic neoplasm (ORPHA:98849, very rare)
- SCARB2 (scavenger receptor class B member 2): Gaucher disease type 1 (ORPHA:77259, occasional)
- LIG4 (DNA ligase 4): multiple myeloma (OMIM:254500)
- ASXL1 (ASXL transcriptional regulator 1): Systemic mastocytosis with associated hematologic neoplasm (ORPHA:98849, very rare)
- KIT (KIT proto-oncogene, receptor tyrosine kinase): Systemic mastocytosis with associated hematologic neoplasm (ORPHA:98849, very rare)
